regulation of cell cycle G1/S phase transition
Homo sapiens, Harmonizome dataset GO Biological Process Annotations 2023

Any process that modulates the frequency, rate or extent of cell cycle G1/S phase transition. (Gene Ontology, GO_1902806)

Link: http://amigo.geneontology.org/amigo/term/GO_1902806
Set type: biological process
Association: gene-biological process associations from curated gene annotations
Measurement: association by literature curation

Genes (75):
- SMARCE1 (SWI/SNF related BAF chromatin remodeling complex subunit E1)
- PTEN (phosphatase and tensin homolog)
- TCIM (transcriptional and immune response regulator)
- SMARCD3 (SWI/SNF related BAF chromatin remodeling complex subunit D3)
- ID2 (inhibitor of DNA binding 2)
- PLK5 (polo like kinase 5 (inactive))
- PPP2CA (protein phosphatase 2 catalytic subunit alpha)
- SMARCB1 (SWI/SNF related BAF chromatin remodeling complex subunit B1)
- PEX2 (peroxisomal biogenesis factor 2)
- SACK1D (scaffolding CK1 anchoring protein D)
- SMARCC1 (SWI/SNF related BAF chromatin remodeling complex subunit C1)
- BCL7B (BAF chromatin remodeling complex subunit BCL7B)
- SMARCD2 (SWI/SNF related BAF chromatin remodeling complex subunit D2)
- SMARCA4 (SWI/SNF related BAF chromatin remodeling complex subunit ATPase 4)
- INO80 (INO80 complex ATPase subunit)
- TM4SF5 (transmembrane 4 L six family member 5)
- CDK7 (cyclin dependent kinase 7)
- E2F1 (E2F transcription factor 1)
- PKD1 (polycystin 1, transient receptor potential channel interacting)
- CDKN2B (cyclin dependent kinase inhibitor 2B)
- CCNH (cyclin H)
- PHF10 (PHD finger protein 10)
- MN1 (MN1 proto-oncogene, transcriptional regulator)
- EZH2 (enhancer of zeste 2 polycomb repressive complex 2 subunit)
- CDKN2A (cyclin dependent kinase inhibitor 2A)
- MLF1 (myeloid leukemia factor 1)
- PBRM1 (polybromo 1)
- CRNN (cornulin)
- APBB1 (amyloid beta precursor protein binding family B member 1)
- CDKN1A (cyclin dependent kinase inhibitor 1A)
- STXBP4 (syntaxin binding protein 4)
- ATP2B4 (ATPase plasma membrane Ca2+ transporting 4)
- NANOGP8 (Nanog homeobox retrogene P8)
- DDRGK1 (DDRGK domain containing 1)
- TAF1 (TATA-box binding protein associated factor 1)
- PAGR1 (PAXIP1 associated glutamate rich protein 1)
- SMARCD1 (SWI/SNF related BAF chromatin remodeling complex subunit D1)
- ARID1B (AT-rich interaction domain 1B)
- BRD7 (bromodomain containing 7)
- ARID2 (AT-rich interaction domain 2)
- DPF1 (double PHD fingers 1)
- DPF2 (double PHD fingers 2)
- APC (APC regulator of Wnt signaling pathway)
- GLI1 (GLI family zinc finger 1)
- AMBRA1 (autophagy and beclin 1 regulator 1)
- BCL7C (BAF chromatin remodeling complex subunit BCL7C)
- BCL7A (BAF chromatin remodeling complex subunit BCL7A)
- ACTL6A (actin like 6A)
- METTL13 (methyltransferase 13, eEF1A N-terminus and K55)
- SOX2 (SRY-box transcription factor 2)
- SMARCA2 (SWI/SNF related BAF chromatin remodeling complex subunit ATPase 2)
- PSME1 (proteasome activator subunit 1)
- PHB2 (prohibitin 2)
- KIF14 (kinesin family member 14)
- TRIM39 (tripartite motif containing 39)
- PTPN6 (protein tyrosine phosphatase non-receptor type 6)
- CDKN2C (cyclin dependent kinase inhibitor 2C)
- DPF3 (double PHD fingers 3)
- PSME2 (proteasome activator subunit 2)
- PLCG2 (phospholipase C gamma 2)
- FBXW7 (F-box and WD repeat domain containing 7)
- MNAT1 (MNAT1 component of CDK activating kinase)
- TMEM14B (transmembrane protein 14B)
- ACTL6B (actin like 6B)
- SMARCC2 (SWI/SNF related BAF chromatin remodeling complex subunit C2)
- ARID1A (AT-rich interaction domain 1A)
- PSME3 (proteasome activator subunit 3)
- SUSD2 (sushi domain containing 2)
- CDKN1B (cyclin dependent kinase inhibitor 1B)
- CDKN2D (cyclin dependent kinase inhibitor 2D)
- ACTB (actin beta)
- GPR15LG (G protein-coupled receptor 15 ligand)
- APLP2 (amyloid beta precursor like protein 2)
- APPL1 (adaptor protein, phosphotyrosine interacting with PH domain and leucine zipper 1)
- CDC73 (cell division cycle 73)
